Organism: Homo sapiens
Source: Harmonizome dataset DGIdb Drug Targets 2026
Set type: drug
Association: protein-drug associations by data aggregation and curation
Measurement: association by data aggregation

Genes (13):
- SLC6A4 (solute carrier family 6 member 4)
- HTR1A (5-hydroxytryptamine receptor 1A)
- HTR2C (5-hydroxytryptamine receptor 2C)
- HTR2A (5-hydroxytryptamine receptor 2A)
- ADRA1B (adrenoceptor alpha 1B)
- ADRA2A (adrenoceptor alpha 2A)
- HTR2B (5-hydroxytryptamine receptor 2B)
- KAT2A (lysine acetyltransferase 2A)
- ADRA1A (adrenoceptor alpha 1A)
- SLC6A2 (solute carrier family 6 member 2)
- DRD1 (dopamine receptor D1)
- HRH1 (histamine receptor H1)
- HSD17B10 (hydroxysteroid 17-beta dehydrogenase 10)

Gene set: TRAZODONE
An N-arylpiperazine in which one nitrogen is substituted by a 3-chlorophenyl group, while the other is substituted by a 3-(3-oxo[1,2,4]triazolo[4,3-a]pyridin-2(3H)-yl)propyl group. (Chemical Entities of Biological Interest Ontology, CHEBI_9654)
Link: https://dgidb.org/results?searchType=drug&searchTerms=TRAZODONE
